Organism: Arabidopsis thaliana
Source: AGRIS AtRegNet

Confirmed direct targets, PMID 25533953 (3):
VND7, MYB83, PHB

Transcription factor: AT5G62610
